GO0030218 erythrocyte differentiation
Mus musculus, miEAA, miRWalk GO mature

microRNAs (27):
- mmu-miR-106b-5p
- mmu-miR-122-5p
- mmu-miR-124-3p
- mmu-miR-126a-3p
- mmu-miR-126a-5p
- mmu-miR-135a-5p
- mmu-miR-149-5p
- mmu-miR-155-5p
- mmu-miR-17-5p
- mmu-miR-181a-5p
- mmu-miR-20a-5p
- mmu-miR-219a-5p
- mmu-miR-221-3p
- mmu-miR-222-3p
- mmu-miR-223-3p
- mmu-miR-23b-3p
- mmu-miR-24-3p
- mmu-miR-26a-5p
- mmu-miR-27b-3p
- mmu-miR-297a-5p
- mmu-miR-340-5p
- mmu-miR-34c-5p
- mmu-miR-362-5p
- mmu-miR-375-3p
- mmu-miR-494-3p
- mmu-miR-758-3p
- mmu-miR-9-5p
